PMC2943625-supp Gkq287 SupplResults.xls-AR Mod Cand And targets-Unnamed 2 AR
Homo sapiens, Enrichr library Rummagene transcription factors

Study: PMC2943625
Set type: gene sets mined from supplementary tables of open-access papers
Resource: https://rummagene.com/

Genes (62):
- ACACA (acetyl-CoA carboxylase alpha)
- ACACB (acetyl-CoA carboxylase beta)
- ACP3 (acid phosphatase 3)
- ACTA2 (actin alpha 2, smooth muscle)
- ACTG2 (actin gamma 2, smooth muscle)
- AMD1 (adenosylmethionine decarboxylase 1)
- AVP (arginine vasopressin)
- BCHE (butyrylcholinesterase)
- BCL2 (BCL2 apoptosis regulator)
- CASP2 (caspase 2)
- CCNG1 (cyclin G1)
- CDK8 (cyclin dependent kinase 8)
- DHCR24 (24-dehydrocholesterol reductase)
- ECM1 (extracellular matrix protein 1)
- F9 (coagulation factor IX)
- FASN (fatty acid synthase)
- FDPS (farnesyl diphosphate synthase)
- FGF13 (fibroblast growth factor 13)
- FGF2 (fibroblast growth factor 2)
- FGF8 (fibroblast growth factor 8)
- FN1 (fibronectin 1)
- HERC3 (HECT and RLD domain containing E3 ubiquitin protein ligase 3)
- HMGCR (3-hydroxy-3-methylglutaryl-CoA reductase)
- HMGCS1 (3-hydroxy-3-methylglutaryl-CoA synthase 1)
- HMGCS2 (3-hydroxy-3-methylglutaryl-CoA synthase 2)
- HOXC8 (homeobox C8)
- IFNAR1 (interferon alpha and beta receptor subunit 1)
- IGFBP5 (insulin like growth factor binding protein 5)
- INSIG1 (insulin induced gene 1)
- INSIG2 (insulin induced gene 2)
- KLK1 (kallikrein 1)
- KLK14 (kallikrein related peptidase 14)
- KLK15 (kallikrein related peptidase 15)
- KLKB1 (kallikrein B1)
- LCP1 (lymphocyte cytosolic protein 1)
- LIFR (LIF receptor subunit alpha)
- ME1 (malic enzyme 1)
- MSMB (microseminoprotein beta)
- MUC1 (mucin 1, cell surface associated)
- MYL9 (myosin light chain 9)
- MYLK (myosin light chain kinase)
- NCOA6 (nuclear receptor coactivator 6)
- NDRG1 (N-myc downstream regulated 1)
- NFKBIA (NFKB inhibitor alpha)
- NKX3-1 (NK3 homeobox 1)
- NOL3 (nucleolar protein 3)
- NUDT6 (nudix hydrolase 6)
- ODC1 (ornithine decarboxylase 1)
- PGC (progastricsin)
- PIGR (polymeric immunoglobulin receptor)
- PIK3R3 (phosphoinositide-3-kinase regulatory subunit 3)
- PLAU (plasminogen activator, urokinase)
- RAB4A (RAB4A, member RAS oncogene family)
- RARA (retinoic acid receptor alpha)
- SCAP (SREBF chaperone)
- SMS (spermine synthase)
- SREBF1 (sterol regulatory element binding transcription factor 1)
- SREBF2 (sterol regulatory element binding transcription factor 2)
- TMPRSS2 (transmembrane serine protease 2)
- TPM1 (tropomyosin 1)
- VEGFA (vascular endothelial growth factor A)
- VEGFC (vascular endothelial growth factor C)
